Organism: Homo sapiens
Source: Enrichr library Rare Diseases GeneRIF ARCHS4 Predictions
Set type: genes associated with a disease
Resource: https://www.ncbi.nlm.nih.gov/gene/about-generif

Genes (200):
ACIN1 ACTN4 AFAP1 AKT1 AKT1S1 ALYREF ANAPC2 ANKRD52 ANTXR1 AP3D1 APH1A ARHGAP35 ARHGEF2 ASXL1 ATN1 ATXN2L ATXN7L3 BAG6 BCL9L BRD2 BTBD2 CAPN15 CARM1 CBX2 CCAR2
CDC25B CDH24 CELSR3 CENPB CHD3 CHD4 CHERP CHRNA3 CIC CNOT3 CPSF7 CSNK1E CSNK1G2 CYP26B1 DBH DCAF15 DDX1 DDX54 DHX37 DOK4 DVL3 DYNC1H1 E2F1 EEF2 EIF3B
EIF4G1 EML5 EP400 ERF EXOC7 FAM168B FAM222A FBRS FBRSL1 FBXL19 FSCN1 GANAB GATAD2A GCN1 GFRA2 GIT1 GNB1 GNB2 GSK3A GTF3C1 HAND2 HCFC1 HDGF HNRNPL HNRNPUL1
ILF3 INCENP INPPL1 INTS1 IRAK1 IRF2BP1 KDM5C KHSRP KIF26A KLF16 KMT2B KPNB1 LDB1 LMNB2 LRATD1 LRRC59 MAB21L2 MAZ MED25 MLLT1 MPRIP MTA1 MTCL2 NACC1 NBAS
NCOR2 NELFB NEURL4 NPLOC4 NSD2 NUMA1 PCNX3 PHOX2A PHOX2B PHRF1 PIP5K1A PKD1P1 PKM PKN1 PLCG1 PLEKHA6 POLE POLR2A POM121 POM121C PPP1R9B PPP6R1 PRPF19 PRPF8 PRR12
PRRC2A PRRC2B PTBP1 PTMS PYGO2 RAB35 RAI1 RANGAP1 RARA RAVER1 REXO1 RGS5 RNF40 RP11-958N24.1 RPTOR SART1 SBF1 SCAF1 SCRIB SENP3 SEPTIN9 SETD1A SF1 SF3A1 SF3A2
SH3BP5L SHD SKI SLC4A2 SLC6A2 SMARCA4 SMARCD1 SMG5 SNRNP200 SPINDOC SRCAP SRRM2 SSRP1 STRN4 SUPT6H SYMPK TAF5L TAOK2 TBCD TBX2 TCF3 TLX2 TMEM250 TMEM259 TMPRSS15
TNPO2 TRAF7 TRIM28 TRIO TRRAP U2AF2 UBE2S UBTF ULK1 UPF1 USP19 USP5 VARS1 WDR82 WIZ XAB2 XKR7 YBX1 ZBTB12 ZMIZ2 ZNF316 ZNF598 ZNF646 ZNF777 ZNF865

Gene list: Congenital central hypoventilation syndrome
